GI-559377
Homo sapiens, Probes & Drugs

Targets (4):
- TGR: biochemical pActivity 4.8
- FTL (ferritin light chain): biochemical pActivity 4.45
- ALDH1A1 (aldehyde dehydrogenase 1 family member A1): biochemical pActivity 4.55
- CYP2C19 (cytochrome P450 family 2 subfamily C member 19): biochemical pActivity 5.05
